# larval DO1 motor neuron

Organism: Drosophila melanogaster
Source: FlyBase phenotype annotations (phenotypic class, or the anatomical structure affected)

Larval motor neuron that innervates the dorsal oblique muscle 1 (muscle 9) via type Ib synapses (Landgraf et al., 1997; Hoang and Chiba, 2001; Meng et al., 2019). It it the first born U neuron, developing from the first ganglion mother cell that differentiates from neuroblast NB7-1 (Cleary and Doe, 2006; Meng et al., 2019; Seroka et al., 2020). It has a bipolar morphology and a contralateral dendritic arbor (Seroka and Doe, 2019; Meng et al., 2019).

Genes whose perturbation gives this phenotype (2):
- gsb (gooseberry): gsb<525> PMID:9247329; gsb<01155> PMID:9247329
- hb (hunchback): hb<hs.PS> (ectopic, heat sensitive) PMID:14534589

Identifier: FBbt:00110225
Synonyms: MN-DO1 neuron; MN9-Ib; U1 motor neuron; U1 neuron
Parent terms: is a U neuron; is a type Ib motor neuron; is a larval internal muscle motor neuron
